Breast Cancer
Homo sapiens, Harmonizome dataset DisGeNET Gene-Disease Associations

A thoracic cancer that originates in the mammary gland. (Human Disease Ontology, DOID_1612)

Link: https://www.disgenet.org/browser/0/1/0/C1854365
Set type: disease
Association: gene-disease associations curated from genetic association studies
Measurement: genetic association by data aggregation from genome-wide association and other genetic association studies

Genes (67):
ADAM11 ADAM9 ANXA1 APC APOC3 BCL2 BRCA1 BRCA2 BRIP1 CALD1 CCL5 CD44 CDH1 CEACAM5 CHEK2 CITED2 CNTN6 CSF3 CTNND2 CXCR4 CYP19A1 DACH1 DKK3 DNER EDIL3
EDN1 EGFR ERBB2 ERBB3 ESR1 F2RL3 FGF17 FGFR1 FGFR2 FGFR4 FHIT HMGA1 HOXB13 ID4 IL10 IL17RB IL6R LILRB2 MDM2 MT-CO2 MUC1 MUC16 NCOR2 NEU1 NEURL1
PAWR PGR PGRMC2 PIK3CA PSAP PSAT1 PTPN2 SMUG1 SPP1 TARBP2 TFAP2B TOP2A TP53 TSC22D1 VTCN1 VWF ZNF35
